somatostatin receptor activity
Macaca mulatta, Gene Ontology annotations

Combining with somatostatin to initiate a change in cell activity. Somatostatin is a peptide hormone that regulates the endocrine system by signaling via G protein-coupled somatostatin receptors. Somatostatin has two active forms produced by proteolytic cleavage: a 14 amino acid peptide (SST-14) and a 28 amino acid peptide (SST-28).

Identifier: GO:0004994
Synonyms: GHIH receptor activity; growth hormone-inhibiting hormone receptor activity; somatotrophin release inhibiting factor receptor activity; SRIF receptor activity; SST receptor activity
Parent terms: is a neuropeptide receptor activity
Aspect: molecular function
Evidence codes: IBA biological aspect of ancestor; IEA electronic annotation

Genes annotated directly (1):
- SSTR3 (somatostatin receptor 3): enables, IEA

Genes annotated directly: enables, IBA; IEA (4):
SSTR4, SSTR2, SSTR1, SSTR5
